Relations of Homo sapiens KRT9 in curated interaction databases, through Pathway Commons

KRT9 interacts with AAR2 (BioGRID) [PMID 28515276]; ACADVL (HPRD) [PMID 16212417]; ACE2 (BioGRID) [PMID 36057605]; ACP3 (HPRD) [PMID 15174051]; ACTB (HPRD) [PMID 16212417]; ACTG1 (HPRD) [PMID 16212417]; ACTG2 (HPRD) [PMID 16212417]; ACTN4 (HPRD) [PMID 16212417]; ADGRG2 (HPRD) [PMID 15174051]; ADRA1B (HPRD) [PMID 15174051]; ADRB2 (BioGRID) [PMID 23798571]; AGA (HPRD) [PMID 15174051]; AGPAT1 (HPRD) [PMID 15174051]; AGR2 (BioGRID) [PMID 30575818]; AHSG (HPRD) [PMID 15174051]; ALB (IntAct/BioGRID/HPRD) [PMID 15174051, 16212417]; AMPD3 (HPRD) [PMID 15174051]; ANP32B (HPRD) [PMID 16212417]; AP1M1 (HPRD) [PMID 15174051]; AP2M1 (BioGRID) [PMID 19380743]; AP4E1 (HPRD) [PMID 15174051]; APC (IntAct) [PMID 16212417]; APC2 (HPRD) [PMID 16212417]; APOA1 (IntAct/BioGRID/HPRD) [PMID 15174051]; APOA2 (HPRD) [PMID 15174051].
KRT9 interacts with APOA4 (HPRD) [PMID 15174051]; APOC1 (HPRD) [PMID 15174051]; APOC2 (HPRD) [PMID 15174051]; APOC3 (HPRD) [PMID 15174051]; APOE (HPRD) [PMID 15174051]; APOL1 (HPRD) [PMID 15174051]; AQP7 (IntAct) [PMID 27832861]; ARAF (BioGRID) [PMID 29777862]; ARF4 (BioGRID) [PMID 35844135]; ARF5 (BioGRID) [PMID 35844135]; ARHGAP24 (BioGRID) [PMID 36168627]; ARIH2 (BioGRID) [PMID 31253590]; ARL1 (BioGRID) [PMID 35844135]; ARL10 (BioGRID) [PMID 35844135]; ARL16 (BioGRID) [PMID 35844135]; ARL2 (BioGRID) [PMID 35844135]; ARL4D (BioGRID) [PMID 35844135]; ARL5B (BioGRID) [PMID 35844135]; ARMC12 (BioGRID) [PMID 30026490]; ASXL2 (BioGRID) [PMID 36180891]; ASXL3 (BioGRID) [PMID 36180891]; ATM (HPRD) [PMID 15174051]; BAP1 (BioGRID) [PMID 35446349]; BAZ1B (HPRD) [PMID 15174051]; BBC3 (HPRD) [PMID 15174051].
KRT9 interacts with BTF3 (BioGRID) [PMID 33644029]; C1QA (HPRD) [PMID 15174051]; C1QBP (HPRD) [PMID 16212417]; C1QC (HPRD) [PMID 15174051]; C3 (HPRD) [PMID 15174051]; CABLES1 (HPRD) [PMID 15174051]; CAMTA1 (HPRD) [PMID 15174051]; CAND1 (IntAct/BioGRID) [PMID 21145461]; CAPZA1 (HPRD) [PMID 16212417]; CAPZA2 (HPRD) [PMID 16212417]; CBL (BioGRID) [PMID 19380743]; CDC45 (HPRD) [PMID 15174051]; CDCP1 (HPRD) [PMID 15174051]; CDH1 (IntAct/BioGRID/HPRD) [PMID 16212417]; CEP44 (HPRD) [PMID 15174051]; CFB (HPRD) [PMID 15174051]; CFD (HPRD) [PMID 15174051]; CFH (HPRD) [PMID 15174051]; CFTR (IntAct) [PMID 22038833, 36012204]; CHD3 (BioGRID) [PMID 28977666]; CHD4 (BioGRID) [PMID 28977666]; CHKB (HPRD) [PMID 15174051]; CLCA2 (HPRD) [PMID 15174051]; CLU (HPRD) [PMID 15174051]; CNMD (HPRD) [PMID 15174051].
KRT9 interacts with CNOT1 (HPRD) [PMID 15174051]; COPS5 (IntAct/BioGRID) [PMID 21145461]; COPS6 (IntAct/BioGRID) [PMID 21145461]; CP (HPRD) [PMID 15174051]; CRB1 (HPRD) [PMID 15174051]; CRK (BioGRID) [PMID 19380743]; CROT (HPRD) [PMID 15174051]; CST3 (HPRD) [PMID 15174051]; CTBP1 (IntAct) [PMID 31041561]; CTNNA1 (HPRD) [PMID 16212417]; CTNNB1 (HPRD) [PMID 16212417]; CTR9 (HPRD) [PMID 15174051]; CTSL (HPRD) [PMID 15174051]; CUL1 (IntAct/BioGRID) [PMID 21145461]; CUL2 (IntAct/BioGRID) [PMID 21145461]; CUL3 (IntAct/BioGRID) [PMID 21145461]; CUL4A (IntAct/BioGRID) [PMID 21145461]; CUL4B (IntAct/BioGRID) [PMID 21145461, 30945288]; CUL5 (IntAct/BioGRID) [PMID 21145461]; CUL7 (BioGRID) [PMID 31343991]; CYLD (BioGRID) [PMID 27591049]; DCD (HPRD) [PMID 15174051]; DCPS (BioGRID) [PMID 29478914]; DCUN1D1 (IntAct/BioGRID) [PMID 21145461]; DDRGK1 (BioGRID) [PMID 32807901].
KRT9 interacts with DDX24 (BioGRID) [PMID 35864588]; DDX39B (BioGRID) [PMID 35973989]; DDX3X (BioGRID) [PMID 34445801]; DERL1 (HPRD) [PMID 15174051]; DGKG (HPRD) [PMID 15174051]; DICER1 (HPRD) [PMID 15174051]; DIRAS2 (BioGRID) [PMID 35173535]; DMD (HPRD) [PMID 15174051]; DNTT (HPRD) [PMID 15174051]; DPP4 (BioGRID) [PMID 34709727]; DYNC1I2 (BioGRID) [PMID 28718761]; E2F3 (IntAct) [PMID 22157815]; EEF1D (BioGRID) [PMID 33029523]; EFTUD2 (BioGRID) [PMID 28515276]; EGFR (BioGRID) [PMID 28065597]; EIF3F (BioGRID) [PMID 31527668]; EIF3H (BioGRID) [PMID 32269044]; EIF4A3 (IntAct/BioGRID) [PMID 23084401]; EMC4 (BioGRID) [PMID 27342126]; EPS15 (BioGRID) [PMID 19380743]; ESR1 (BioGRID) [PMID 1371278]; EZH2 (BioGRID) [PMID 36517590]; F2 (HPRD) [PMID 15174051]; F7 (HPRD) [PMID 15174051]; FAF1 (BioGRID) [PMID 28443643].
KRT9 interacts with FAM83C (HPRD) [PMID 15174051]; FBP1 (BioGRID) [PMID 32041737]; FGA (HPRD) [PMID 15174051]; FGD5 (BioGRID) [PMID 33762435]; FHIP2A (IntAct) [PMID 34882091]; FN1 (BioGRID/HPRD) [PMID 15174051, 19738201]; GABARAP (IntAct) [PMID 20562859]; GABARAPL1 (IntAct) [PMID 20562859]; GABARAPL2 (IntAct) [PMID 20562859]; GABBR1 (HPRD) [PMID 15174051]; GARIN5B (HPRD) [PMID 15174051]; GCN1 (HPRD) [PMID 15174051]; GFAP (HPRD) [PMID 15174051]; GIT1 (BioGRID) [PMID 31868085]; GJC2 (HPRD) [PMID 15174051]; GRAP2 (HPRD) [PMID 15174051]; GRB2 (BioGRID) [PMID 19380743]; GSN (HPRD) [PMID 15174051]; HDAC2 (BioGRID) [PMID 30737378]; HDAC6 (BioGRID) [PMID 35676659]; HERPUD1 (BioGRID) [PMID 31699956]; HEXIM1 (BioGRID) [PMID 29845934]; HNRNPA1 (BioGRID) [PMID 25324306]; HP (HPRD) [PMID 15174051]; HPX (HPRD) [PMID 15174051].
KRT9 interacts with HSP90AA1 (HPRD) [PMID 16212417]; HSPA1A (HPRD) [PMID 16212417]; HSPA1B (HPRD) [PMID 16212417]; HSPA5 (HPRD) [PMID 16212417]; HSPA9 (HPRD) [PMID 16212417]; HSPD1 (HPRD) [PMID 16212417]; IGDCC4 (HPRD) [PMID 15174051]; IGHA1 (IntAct) [PMID 15174051]; IGHG1 (IntAct/HPRD) [PMID 15174051]; IGHM (IntAct/HPRD) [PMID 15174051]; IGKC (HPRD) [PMID 15174051]; INPPL1 (BioGRID) [PMID 19380743]; IQCB1 (BioGRID) [PMID 21565611]; ISG15 (BioGRID) [PMID 33024031]; ITGA2 (HPRD) [PMID 15174051]; ITGA4 (BioGRID) [PMID 22623428]; ITGB5 (HPRD) [PMID 15174051]; ITIH1 (HPRD) [PMID 15174051]; JARID2 (HPRD) [PMID 15174051]; KAT6A (BioGRID) [PMID 36180891]; KCNMA1 (HPRD) [PMID 15174051]; KCTD9 (BioGRID) [PMID 36055981]; KLK3 (HPRD) [PMID 15174051]; KRT1 (BioGRID/HPRD) [PMID 15174051, 16212417, 22939629]; KRT10 (HPRD) [PMID 15174051].
KRT9 interacts with KRT13 (HPRD) [PMID 15174051]; KRT14 (HPRD) [PMID 15174051]; KRT16 (HPRD) [PMID 15174051]; KRT17 (BioGRID) [PMID 29859926]; KRT18 (HPRD) [PMID 16212417]; KRT5 (HPRD) [PMID 15174051]; KRT6A (HPRD) [PMID 15174051]; KRT6B (HPRD) [PMID 15174051]; KRT8 (HPRD) [PMID 16212417]; LARP7 (BioGRID) [PMID 29845934]; LAT (HPRD) [PMID 15174051]; LDB3 (HPRD) [PMID 15174051]; LGR4 (BioGRID) [PMID 24639526]; LMNA (HPRD) [PMID 16212417]; LRRC31 (BioGRID) [PMID 33005030]; LRRC59 (BioGRID) [PMID 32788342]; LRRK2 (IntAct) [PMID 31046837]; MACF1 (HPRD) [PMID 15174051]; MAGEA3 (BioGRID) [PMID 31267705]; MAGOH (BioGRID) [PMID 23084401]; MAP1LC3A (IntAct) [PMID 20562859]; MAP1LC3B (IntAct) [PMID 20562859]; MAPT (IntAct) [PMID 35063084]; MCM5 (HPRD) [PMID 16212417]; MEPCE (BioGRID) [PMID 29845934].
KRT9 interacts with METTL14 (IntAct/BioGRID) [PMID 29507755]; METTL3 (IntAct/BioGRID) [PMID 29507755]; MIA2 (HPRD) [PMID 15174051]; MINDY4 (BioGRID) [PMID 29795372]; MOCOS (HPRD) [PMID 15174051]; MYC (BioGRID) [PMID 35013218]; MYCN (BioGRID) [PMID 35013218]; MYL4 (HPRD) [PMID 15174051]; NCOA3 (HPRD) [PMID 15174051]; NDN (BioGRID) [PMID 32529326]; NEDD8 (IntAct/BioGRID) [PMID 21145461]; NIPSNAP2 (HPRD) [PMID 16212417]; NKX2-1 (BioGRID) [PMID 28192407]; NLRC4 (HPRD) [PMID 15174051]; NLRP1 (HPRD) [PMID 15174051]; NMRAL1 (BioGRID) [PMID 31796584]; NPHS1 (HPRD) [PMID 15174051]; NR2C2 (BioGRID) [PMID 30463901]; OBSL1 (HPRD) [PMID 15174051]; OGT (BioGRID) [PMID 32994395]; OR2T6 (HPRD) [PMID 15174051]; OR3A2 (HPRD) [PMID 15174051]; OR5H6 (HPRD) [PMID 15174051]; OR8D2 (HPRD) [PMID 15174051]; OXER1 (BioGRID) [PMID 31699956].
KRT9 interacts with PAGE4 (BioGRID) [PMID 32698014]; PALB2 (HPRD) [PMID 15174051]; PAN2 (BioGRID) [PMID 23398456]; PAPPA (HPRD) [PMID 15174051]; PCDH1 (HPRD) [PMID 15174051]; PCED1B (HPRD) [PMID 15174051]; PDE4B (HPRD) [PMID 15174051]; PDZRN4 (HPRD) [PMID 15174051]; PEG3 (HPRD) [PMID 15174051]; PF4V1 (HPRD) [PMID 15174051]; PHB1 (BioGRID) [PMID 27025967]; PHGDH (BioGRID) [PMID 36147463]; PIGR (BioGRID) [PMID 34638806]; PIH1D1 (BioGRID) [PMID 28515276]; PIK3R1 (BioGRID) [PMID 16717100]; PIK3R2 (BioGRID) [PMID 19380743]; PIPOX (HPRD) [PMID 16212417]; PLA2G4F (HPRD) [PMID 15174051]; PLAG1 (HPRD) [PMID 15174051]; POLR2E (HPRD) [PMID 16212417]; POLR3G (HPRD) [PMID 15174051]; POU5F1 (BioGRID) [PMID 21151833]; POU6F2 (HPRD) [PMID 15174051]; PPBP (HPRD) [PMID 15174051]; PPM1B (BioGRID) [PMID 37506885].
KRT9 interacts with PPP1R15A (IntAct) [PMID 29109149]; PPP2R2B (IntAct) [PMID 19156129]; PRG4 (HPRD) [PMID 15174051]; PRKN (BioGRID) [PMID 35256949]; PRPF8 (BioGRID) [PMID 28515276]; PRSS3 (HPRD) [PMID 15174051]; PTMA (BioGRID) [PMID 30719818]; PTPN5 (HPRD) [PMID 15174051]; PVT1 (BioGRID) [PMID 31699956]; QDPR (HPRD) [PMID 15174051]; QTRT2 (HPRD) [PMID 15174051]; RABEPK (HPRD) [PMID 15174051]; RANBP2 (HPRD) [PMID 15174051]; RANBP3 (HPRD) [PMID 15174051]; RC3H1 (BioGRID) [PMID 26170170, 30209976]; RC3H2 (BioGRID) [PMID 30209976]; RESF1 (HPRD) [PMID 15174051]; RIN3 (IntAct/BioGRID) [PMID 32552912]; RLF (HPRD) [PMID 15174051]; RNF208 (BioGRID) [PMID 31862882]; RNF31 (BioGRID) [PMID 27545878]; RNF8 (BioGRID) [PMID 35831895]; RPS6KB2 (BioGRID) [PMID 25324306]; RPSA (HPRD) [PMID 16212417]; RUNX1 (HPRD) [PMID 15174051].
KRT9 interacts with RYR2 (HPRD) [PMID 15174051]; SACS (HPRD) [PMID 15174051]; SAFB2 (HPRD) [PMID 15174051]; SAR1A (BioGRID) [PMID 35844135]; SAR1B (BioGRID) [PMID 35844135]; SCAF1 (HPRD) [PMID 15174051]; SCN5A (HPRD) [PMID 15174051]; SEC23A (HPRD) [PMID 16212417]; SEC61B (HPRD) [PMID 15174051, 16212417]; SEMA6C (HPRD) [PMID 15174051]; SERPING1 (HPRD) [PMID 15174051]; SERTAD3 (HPRD) [PMID 15174051]; SET (HPRD) [PMID 16212417]; SETX (HPRD) [PMID 15174051]; SGO2 (HPRD) [PMID 15174051]; SH3BP5 (HPRD) [PMID 15174051]; SH3GL3 (IntAct) [PMID 16169070]; SHC1 (BioGRID) [PMID 19380743]; SLA2 (HPRD) [PMID 15174051]; SLC1A5 (HPRD) [PMID 15174051]; SLC25A13 (HPRD) [PMID 15174051]; SLC9A8 (HPRD) [PMID 15174051]; SORBS3 (HPRD) [PMID 15174051]; SPAST (HPRD) [PMID 15174051]; SPATA31A7 (HPRD) [PMID 15174051].
KRT9 interacts with ST13 (HPRD) [PMID 15174051]; TANK (IntAct) [PMID 14743216]; TBK1 (BioGRID) [PMID 37506885]; TFG (HPRD) [PMID 16212417]; TGM2 (HPRD) [PMID 16212417]; THRAP3 (HPRD) [PMID 15174051]; TIAM1 (HPRD) [PMID 15174051]; TLN2 (HPRD) [PMID 15174051]; TMEM115 (HPRD) [PMID 15174051]; TNF (BioGRID) [PMID 27545878]; TNIP2 (BioGRID) [PMID 27609421]; TNS3 (HPRD) [PMID 15174051]; TRAF3IP1 (IntAct/BioGRID) [PMID 20391533]; TRAF6 (BioGRID) [PMID 27507811]; TRAPPC11 (HPRD) [PMID 15174051]; TREH (HPRD) [PMID 15174051]; TRIB3 (BioGRID) [PMID 34729304]; TRIM23 (BioGRID) [PMID 35844135]; TRIM28 (HPRD) [PMID 16212417]; TRIM31 (BioGRID) [PMID 34650049]; TRIM37 (BioGRID) [PMID 33194618]; TRIM67 (BioGRID) [PMID 36215168]; TSC22D1 (IntAct/HPRD) [PMID 15174051, 34681573]; TTN (HPRD) [PMID 15174051]; TTPAL (HPRD) [PMID 15174051].
KRT9 interacts with TTR (HPRD) [PMID 15174051]; TXNDC2 (HPRD) [PMID 15174051]; UBASH3B (BioGRID) [PMID 19380743]; UBE3A (BioGRID) [PMID 26506232]; UCHL5 (BioGRID) [PMID 21800051]; UFL1 (BioGRID) [PMID 32807901]; VCAM1 (IntAct/BioGRID) [PMID 19738201, 22623428]; VCP (BioGRID) [PMID 35562734]; VIRMA (BioGRID) [PMID 29507755]; WBP2 (BioGRID) [PMID 27578003]; WDR5 (BioGRID) [PMID 33022573]; WTAP (IntAct/BioGRID) [PMID 29507755]; XRCC5 (HPRD) [PMID 16212417]; YWHAQ (IntAct/BioGRID/HPRD) [PMID 15324660]; ZBTB33 (HPRD) [PMID 15174051]; ZNF232 (HPRD) [PMID 15174051]; ZNF292 (HPRD) [PMID 15174051]; ZRANB1 (BioGRID) [PMID 35944360]; ZUP1 (BioGRID) [PMID 29563501].